# EPC1 (enhancer of polycomb 1)

Organism: Homo sapiens
Source: RegNetwork

Targets (2):
- E2F6 (E2F transcription factor 6)
- TRIM27 (tripartite motif containing 27)
